microRNA set: ATXN3
Species: Homo sapiens
Database: miEAA, NPInter mature

microRNAs (82):
hsa-miR-365a-3p, hsa-miR-199b-5p, hsa-miR-130b-3p, hsa-miR-373-3p, hsa-miR-329-3p, hsa-miR-655-3p, hsa-miR-9-5p, hsa-miR-4644, hsa-miR-489-3p, hsa-miR-199b-3p, hsa-miR-28-3p, hsa-miR-1251-5p, hsa-miR-374c-5p, hsa-miR-4262, hsa-miR-34a-3p, hsa-miR-488-3p, hsa-miR-297, hsa-miR-190a-5p, hsa-miR-20b-3p, hsa-miR-190b-5p, hsa-miR-96-5p, hsa-miR-212-5p, hsa-miR-520d-5p, hsa-miR-670-5p, hsa-miR-485-3p,
hsa-miR-302d-3p, hsa-miR-224-5p, hsa-miR-487a-3p, hsa-miR-520c-3p, hsa-miR-302b-3p, hsa-miR-324-3p, hsa-miR-543, hsa-miR-520a-5p, hsa-miR-365b-3p, hsa-miR-23b-3p, hsa-miR-223-3p, hsa-miR-3143, hsa-miR-300, hsa-miR-106a-3p, hsa-miR-362-5p, hsa-miR-132-3p, hsa-miR-6884-5p, hsa-miR-376c-3p, hsa-miR-372-3p, hsa-miR-149-3p, hsa-miR-567, hsa-miR-18b-5p, hsa-miR-335-3p, hsa-miR-196b-3p, hsa-miR-1224-3p,
hsa-miR-302a-3p, hsa-miR-152-3p, hsa-miR-23c, hsa-miR-409-5p, hsa-miR-381-3p, hsa-miR-369-3p, hsa-miR-154-3p, hsa-miR-495-3p, hsa-miR-3064-3p, hsa-miR-181b-3p, hsa-miR-532-3p, hsa-miR-23a-3p, hsa-miR-143-3p, hsa-miR-218-1-3p, hsa-miR-6504-3p, hsa-miR-140-3p, hsa-miR-376a-3p, hsa-miR-346, hsa-miR-708-3p, hsa-miR-186-3p, hsa-miR-520e-3p, hsa-miR-520b-3p, hsa-miR-18a-3p, hsa-miR-130a-3p, hsa-miR-520f-3p,
hsa-miR-199a-3p, hsa-miR-193b-3p, hsa-miR-302e, hsa-miR-199a-5p, hsa-miR-5688, hsa-miR-425-5p, hsa-miR-494-3p
